microRNA set: Testicular germ cell tumor
Species: Homo sapiens
Database: miEAA, MNDR precursor

microRNAs (9):
hsa-mir-140 hsa-mir-142 hsa-mir-145 hsa-mir-200c hsa-mir-302a hsa-mir-302d hsa-mir-367 hsa-mir-372 hsa-mir-373
